Organism: Homo sapiens
Source: Enrichr library PFOCR Pathways 2023
Set type: genes read from a pathway figure of a published paper
Resource: https://pfocr.wikipathways.org/

Genes (17):
SOCS3, ERBB2, EPHA2, IGBP1, SAA2, VCAM1, STAT2, EGR1, CAMK1D, SPDEF, FOS, RASGRP1, SAA1, MST1, CD2, NFKBIA, OSM

Gene set: PMC5405508 F8
Study: PMC5405508
